GO term: 1,4-alpha-oligoglucan phosphorylase activity
Species: Danio rerio
Database: Gene Ontology annotations
Description: Catalysis of the reaction: 1,4-alpha-D-glucosyl(n) + phosphate = 1,4-alpha-D-glucosyl(n-1) + alpha-D-glucose 1-phosphate.
Identifier: GO:0004645
Parent terms: is a hexosyltransferase activity
Child terms with annotated genes: glycogen phosphorylase activity (3)
Aspect: molecular function
Evidence codes: IEA electronic annotation

Genes annotated directly: enables, IEA (4):
pygb, pygl, pygmb, tymp
